Formaldoxime
Homo sapiens, DSigDB

Evidence: text mining of abstracts

Genes named with it (7):
- AATF (apoptosis antagonizing transcription factor): PMID 23111374, 23136724, 20334963, 21953823, 22922115, 22922115
- ACHE (acetylcholinesterase (Yt blood group)): PMID 23148598, 22731788, 24704618, 23176543, 23111374, 20429807
- CASP3 (caspase 3): PMID 24436994, 19886748, 23053730, 22580046, 23328810, 24233519
- CXCR1 (C-X-C motif chemokine receptor 1): PMID 21766802, 23828462, 23832655, 22678949, 23237853
- EREG (epiregulin): PMID 20087504, 21310230, 23851031, 21152630, 22004308, 24662195
- OPTN (optineurin): PMID 21998030, 22024637, 22230262, 23499679, 24586264
- PALLD (palladin, cytoskeletal associated protein): PMID 20406208, 21983245, 23461011, 23819936, 21723318
